PMC3965671 F6
Homo sapiens, Enrichr library PFOCR Pathways 2023

Study: PMC3965671
Set type: genes read from a pathway figure of a published paper
Resource: https://pfocr.wikipathways.org/

Genes (15):
- AHR (aryl hydrocarbon receptor)
- CCL11 (C-C motif chemokine ligand 11)
- CCL20 (C-C motif chemokine ligand 20)
- CCL24 (C-C motif chemokine ligand 24)
- CCL26 (C-C motif chemokine ligand 26)
- CCL5 (C-C motif chemokine ligand 5)
- CCL8 (C-C motif chemokine ligand 8)
- CXCL1 (C-X-C motif chemokine ligand 1)
- CXCL2 (C-X-C motif chemokine ligand 2)
- CXCL8 (C-X-C motif chemokine ligand 8)
- GC (GC vitamin D binding protein)
- IL1B (interleukin 1 beta)
- IL22 (interleukin 22)
- IL22B
- IL25 (interleukin 25)
